Compound: AMG-009
Species: Homo sapiens
Database: Probes & Drugs

Targets (8):
- PTGDR (prostaglandin D2 receptor): biochemical pActivity 6.83; cellular pActivity 7.24
- PTGDR2 (prostaglandin D2 receptor 2): biochemical pActivity 9.0; cellular pActivity 8.1
- ABCB11 (ATP binding cassette subfamily B member 11): cellular pActivity 4.94
- PTGER4 (prostaglandin E receptor 4): cellular pActivity 4.36
- TBXA2R (thromboxane A2 receptor): cellular pActivity 4.52
- ABCC3 (ATP binding cassette subfamily C member 3): cellular pActivity 5.96
- PTGER2 (prostaglandin E receptor 2): cellular pActivity 4.36
- ABCC4 (ATP binding cassette subfamily C member 4 (PEL blood group)): cellular pActivity 4.87
